TMEM178A (Homo sapiens): relations recorded in MSigDB transcription factor motif sets

TMEM178A has its expression controlled by ALX1; ATP12A; DDIT3; ELF1; GATA4; GFI1; GTF3A; LEF1; LHX3; MYOD1; NHLH1; POU2F1; POU6F1; REPIN1; SPI1; TBP; TCF3; TFAP4; TRAF4; VSX1; ZHX2.